Organism: Homo sapiens
Source: ChEA3 tissue library, lung
Content: genes co-expressed with the factor in samples of this tissue

Co-expressed genes (300):
NOC2L, WDR62, RIPPLY2, MCIDAS, FBL, CDC45, KIFC1, ALYREF, TOMM40, FANCA, LHX2, TEDC2, VARS1, ANKRD63, MCM7, TRAP1, DDN, NKX2-4, TEDC1, CCDC137, INCENP, GBX2, RAD54L, MAGEA5P, CDCA8,
POLD1, TYMS, DNAJC11, TMEM74, SNRPA, PKMYT1, NUCLEOLIN, FANCG, UHRF1, NOP2, HNRNPAB, SMG9, HNRNPUL1, RP11-22B23.1, PAK4, MRPL12, CDK11B, TIMELESS, BYSL, UBE2T, RFC5, THOP1, DHX37, PRMT1, REXO4,
KIF18B, CDCA3, PLK1, EPOP, TWNK, PUS1, CPSF4, RFLNA, ATAD2, DBF4B, LIG1, CHTF18, PKN3, CLASRP, BUB1, MYBL2, SLC5A6, NCAPH, ODF2, CTPS1, PTBP1, SMPD4, GAPDH, TACC3, LMNB2,
TCOF1, NCAPD2, SF3B4, CEP85, GAGE2E, SNRNP200, CTU2, CHAF1A, ASPHD1, RECQL4, POLR2D, RRP1, DDX54, HJURP, BCL2L12, WDR4, TONSL, H2AB3, PFDN6, NCAPD3, NDOR1, ABCF1, SMIM45, MCM3, TROAP,
HNRNPM, RRP9, SLC10A4, TARBP2, ORC1, GAGE12J, DDX31, IPO4, SGTA, QSOX2, TRAIP, NRG2, DDX27, CAD, ADRA2C, RCC1, ATAD3A, CENPO, NPM3, TRMT61A, POC1A, SART3, UBE2S, GART, TFAP2A,
RRM2, MSH2, DUS1L, SF3A2, MAPKAP1, KIF22, DNMT1, HROB, CDC6, PPAT, ISL2, ESPL1, PPFIA3, AC006486.9, LLNLR-304A6.2, BUB1B, SRRT, EFTUD2, MARS1, PAICS, XPO5, NCAPG2, CDC20, AURKB, DCAF15,
B4GALNT1, GPHN, SART1, BRME1, ISYNA1, PWP2, DSCC1, PGAM5, CDCA5, RHOXF2, FBXL6, NKX6-1, OLIG2, RTEL1, SRSF9, CKS1B, RPS21, CACTIN, SMG5, NOLC1, ZMYND19, CDT1, LRPPRC, SACK1D, PPP5C,
HIRA, MYBBP1A, DDX11, HOXD9, NMT1, TAF6, H2AB2, TAF15, MELK, QRFPR, WT1, HPDL, USP5, PPAN, RAD51AP1, VGF, SUPT5H, RRS1, TPX2, C8orf33, ZC3H18, MAGEA4, BOP1, CLSPN, TEAD4,
AHCY, ANAPC7, CTC-360G5.8, TICRR, NKX2-6, DOHH, HOXC5, SALL3, KIF2C, MAP3K14, RAC3, HSF1, RP11-424C20.2, GTSE1, CDCA2, MCM10, NOC4L, KLF14, PRIM1, TBX20, CCT2, MTA1, TOP1MT, TUBG1, UBTF,
ATXN7L2, CTAG1B, CLPTM1, VAX2, PYCR3, LDHB, KREMEN2, KLF16, ZNF696, TIMCC, CEP131, RGS9BP, EZH2, RFC3, PUS7, FOXM1, UNG, CTD-2085J24.5, PPM1G, TK1, ENO1, RPL35, TEX22, XRCC3, CCT4,
DDX46, MYO19, SMARCD1, HNRNPD, PRRC2A, DEPDC1B, ERCC2, CCDC86, SULT4A1, WDR46, POLR1B, SUPT16H, CDC25A, REEP4, MMP17, POLR1A, MRPL38, PTGES2, DDX12P, RUVBL1, SAFB, CTAG1A, DHX16, MRM1, PDCD11,
CSAG1, PRMT5, HCFC1, DCAF12L2, SMARCB1, KPNA2, RPS6KB2, FZR1, AC005307.3, SPAG5, CCNB2, CBX8, UBA2, DAP3, TRIM37, RPS2, PRPF19, CLUH, HNRNPA2B1, NKX3-2, HOXC10, GPS1, FOXL2, KCNQ5, GALNT14

Transcription factor: PRDM13 (PR/SET domain 13)
